Organism: Canis lupus familiaris
Source: Gene Ontology annotations
Aspect: biological process
Evidence codes: IEA electronic annotation

Genes annotated directly: involved in, IEA (9):
- DHX36 (DEAH-box helicase 36)
- GNL3 (G protein nucleolar 3)
- MRE11 (MRE11 homolog, double strand break repair nuclease)
- PPP1R10 (protein phosphatase 1 regulatory subunit 10)
- RAD50 (RAD50 double strand break repair protein)
- RTEL1 (regulator of telomere elongation helicase 1)
- SIRT6 (sirtuin 6)
- SLX4 (SLX4 structure-specific endonuclease subunit)
- TERF2 (telomeric repeat binding factor 2)

Further genes annotated to more specific terms (15):
ACTR8, ATM, FBXO4, INO80, INO80C, INO80D, NABP2, NFRKB, RUVBL1, RUVBL2, SLX1A, TFPT, TNKS, TNKS2, YY1

GO term: positive regulation of telomere maintenance
Any process that activates or increases the frequency, rate or extent of a process that affects and monitors the activity of telomeric proteins and the length of telomeric DNA.
Identifier: GO:0032206
Synonyms: up regulation of telomere maintenance; up-regulation of telomere maintenance; upregulation of telomere maintenance
Parent terms: is a regulation of telomere maintenance; is a positive regulation of DNA metabolic process; is a positive regulation of chromosome organization
Regulates: positively regulates telomere maintenance
Child terms with annotated genes: positive regulation of telomere capping (3); positive regulation of telomere maintenance via telomere lengthening (3); positive regulation of t-circle formation (1); positive regulation of telomere maintenance in response to DNA damage (9)
